abnormal glomerular capillary morphology
Mus musculus, Mouse Genome Informatics, Mammalian Phenotype annotations of single-gene genotypes

any structural anomaly of the small branching blood vessels in the kidney glomerulus that receives blood from the kidney afferent arterioles; these capillaries are under high pressure for filtering within the glomerulus

Identifier: MP:0011320
Synonyms: abnormal glomerulus capillary morphology
Parent terms: is a abnormal renal glomerulus morphology; is a abnormal kidney capillary morphology
Child terms with annotated genes: decreased glomerular capillary number (8); abnormal glomerular capillary endothelium morphology (21); dilated glomerular capillary (10)

Genes whose perturbation gives this phenotype (30):
- Actn4 (actinin alpha 4): Actn4<tm1Mrpk>/Actn4<tm1Mrpk> PMID:12782671
- Arhgdia (Rho GDP dissociation inhibitor alpha): Arhgdia<tm1Ytk>/Arhgdia<tm1Ytk> PMID:10498891
- Asb4 (ankyrin repeat and SOCS box-containing 4): Asb4<tm1.2Cpat>/Asb4<tm1.2Cpat> PMID:27821757
- Bcam (basal cell adhesion molecule): Bcam<tm1Ics>/Bcam<tm1Ics> PMID:18032551
- Bdkrb2 (bradykinin receptor, beta 2): Bdkrb2<tm1Jfh>/Bdkrb2<tm1Jfh> PMID:12560214
- Cd151 (CD151 antigen): Cd151<tm1Nki>/Cd151<tm1Nki> PMID:17015618
- Cfh (complement component factor h): Cfh<tm1.1Song>/Cfh<tm1.1Song> PMID:28057640
- Clu (clusterin): Clu<tm1Jakh>/Clu<tm1Jakh> PMID:11865066
- Col4a3 (collagen, type IV, alpha 3): Col4a3<tm1Jhm>/Col4a3<tm1Jhm> PMID:8947561; Col4a3<tm1Dec>/Col4a3<tm1Dec> PMID:8956999
- Col4a5 (collagen, type IV, alpha 5): Col4a5<tm1Yseg>/Y PMID:15153557
- Crim1 (cysteine rich transmembrane BMP regulator 1): Crim1<Gt(KST264)Byg>/Crim1<Gt(KST264)Byg> PMID:17460146; Crim1<Gt(KST264)Byg>/Crim1<+> PMID:17460146
- Fas (Fas cell surface death receptor): Fas<lpr>/Fas<lpr>
- Fras1 (Fraser extracellular matrix complex subunit 1): Fras1<bl>/Fras1<tm1.2Pjsc> PMID:22730198
- Ins2 (insulin II): Ins2<Akita>/Ins2<Akita> PMID:22297672
- Lama5 (laminin, alpha 5): Lama5<tm1Jhm>/Lama5<tm1Jhm> PMID:10625553
- Lmx1b (LIM homeobox transcription factor 1 beta): Lmx1b<tm1Rjo>/Lmx1b<tm1Rjo> PMID:11956245
- Mark2 (MAP/microtubule affinity regulating kinase 2): Mark2<tm1Hpw>/Mark2<tm1Hpw> PMID:11287624
- Mgp (matrix Gla protein): Mgp<tm1Kry>/Mgp<tm1Kry> PMID:21765215
- Mocos (molybdenum cofactor sulfurase): Mocos<em2(IMPC)Ics>/Mocos<em2(IMPC)Ics> PMID:35372998
- Mpv17 (MpV17 mitochondrial inner membrane protein): Mpv17/Mpv17 PMID:1696177
- Myo1e (myosin IE): Myo1e<tm1.1Flv>/Myo1e<tm1.1Flv> PMID:19005011
- Nfe2l2 (nuclear factor, erythroid derived 2, like 2): Nfe2l2<tm1Mym>/Nfe2l2<tm1Mym> PMID:11576348
- Nphs2 (nephrosis 2, podocin): Nphs2<tm1Antc>/Nphs2<tm1Antc> PMID:14701729; Nphs2<tm2.1Antc>/Nphs2<tm2.1Antc> PMID:18288100
- Pja2 (praja ring finger ubiquitin ligase 2): Pja2<tm1.2Afel>/Pja2<tm1.2Afel> PMID:38379085
- Rrm2b (ribonucleotide reductase M2 B (TP53 inducible)): Rrm2b<Gt(OST85254)Lex>/Rrm2b<Gt(OST85254)Lex> PMID:15723268
- Tcf21 (transcription factor 21): Tcf21<tm1Jrt>/Tcf21<tm1Jrt> PMID:10572052
- Traf3ip2 (TRAF3 interacting protein 2): Traf3ip2<tm1.1Lix>/Traf3ip2<tm1.1Lix> PMID:22585710
- urehr1: urehr1/urehr1 PMID:17264314
- Vegfa (vascular endothelial growth factor A): Vegfa<tm1Pec>/Vegfa<tm1Pec> PMID:12039984
- Wt1 (WT1 transcription factor): Wt1<tm2Hst>/Wt1<+> PMID:10077614

Further genes annotated to more specific terms (16):
- Fbln1 (fibulin 1)
- Pdgfrb (platelet derived growth factor receptor, beta polypeptide)
- Gdnf (glial cell line derived neurotrophic factor)
- Foxc2 (forkhead box C2)
- Clic5 (chloride intracellular channel 5)
- Notch2 (notch 2)
- Apoe (apolipoprotein E)
- Stox1 (storkhead box 1)
- Bcl2 (B cell leukemia/lymphoma 2)
- Itga3 (integrin alpha 3)
- Pdgfb (platelet derived growth factor subunit B)
- Pkhd1 (polycystic kidney and hepatic disease 1)
- Apela (apelin receptor early endogenous ligand)
- Col4a1 (collagen, type IV, alpha 1)
- Magi2 (membrane associated guanylate kinase, WW and PDZ domain containing 2)
- Nos3 (nitric oxide synthase 3, endothelial cell)
